# PH

Organism: Homo sapiens
Source: Enrichr library Pfam Domains 2019
Set type: genes whose proteins contain a domain or belong to a family
Resource: https://pfam.xfam.org/

Genes (177):
FGD2, RALGPS2, GAB1, SH2B2, PLEKHB1, VEPH1, SOS2, GAB2, PLEKHA3, DNM3, CADPS2, KIF1A, APPL2, ARAP2, FERMT3, ARHGEF16, ADAP2, PHETA2, PLEKHF2, PLEKHO2, ARHGAP12, ARHGAP22, DGKH, ACAP1, ARHGEF4,
PLEKHA6, ARHGAP27, VAV3, DOCK9, SH2B3, ADAP1, NGEF, PLEKHM2, TIAM2, OSBPL9, ARHGAP10, DAPP1, PLD1, TBC1D2B, PHLDB3, DGKD, ARHGAP15, OSBPL11, OPHN1, PREX2, GRK3, CNKSR2, BTK, AKT1, MYO10,
KALRN, GAB3, GRK2, PLEKHD1, RASA1, SH2B1, DOCK10, FARP2, PHLDB1, VAV1, ASAP1, AFAP1L1, ITK, OSBPL8, ARHGAP42, PLEKHA5, TIAM1, SWAP70, ARHGAP26, ANLN, PLEKHO1, SKAP1, SKAP2, PLCD4, MCF2,
FERMT1, FERMT2, CNKSR1, TRIO, ABR, ACAP3, RASGRF1, SBF2, RTKN, ASAP2, CYTH4, CYTH3, PRKD1, STAP1, PLEKHA4, IPCEF1, PLEKHG3, DGKK, RAPH1, SPATA13, ARHGEF6, FGD4, ARHGAP25, CYTH1, PHLDB2,
MCF2L, PRKD3, CNKSR3, SNTB1, AFAP1, PLEKHA8, APBB1IP, FARP1, CADPS, RTKN2, SH3BP2, FGD3, DOK1, FGD1, PLEKHF1, DNM1, SNTA1, IRS1, ARHGEF9, AFAP1L2, BMX, RASA4, ASAP3, GAB4, MPRIP,
RALGPS1, AKT3, FGD6, PLEKHA2, OSBP, IRS2, GRB10, PHETA1, ARHGEF7, PLEKHG2, ARAP3, PLEKHS1, ARAP1, OSBPL5, RASA3, OSBP2, ARHGAP24, PLEKHH2, RASGRF2, RASA2, CERT1, PLEK, TBC1D2, PLEKHB2, TEC,
VAV2, AKT2, DOCK11, PLEKHA1, RASAL1, PHLPP1, PLEKHJ1, NET1, GRB7, KIF1B, PLEKHM3, CIT, PLEKHH1, CYTH2, SBF1, PLEK2, APPL1, ACAP2, DNM2, PLEKHA7, FGD5, TRIOBP, RASA4B, DEF6, ARHGAP9,
SOS1, GRB14
